Organism: Homo sapiens
Source: miEAA, NPInter mature

microRNAs (16):
- hsa-miR-1298-5p
- hsa-miR-205-5p
- hsa-miR-296-3p
- hsa-miR-3139
- hsa-miR-185-3p
- hsa-miR-199b-5p
- hsa-miR-665
- hsa-miR-199a-5p
- hsa-miR-1306-3p
- hsa-miR-28-3p
- hsa-miR-4306
- hsa-miR-331-3p
- hsa-miR-34a-3p
- hsa-miR-708-3p
- hsa-miR-3129-5p
- hsa-miR-4644

microRNA set: AURKAIP1
